# Endothelial cells, Gonad

Organism: Gallus gallus
Source: singleCellBase
Tissue: Gonad

Markers, PMID 32268081 (2):
CDH5, SOX18

Papers: Insights into Gonadal Sex Differentiation Provided by Single-Cell Transcriptomics in the Chicken Embryo
